Organism: Homo sapiens
Source: DisGeNET, curated associations
Class: Disease or Syndrome

Associated genes (27):
- ABL1 (ABL proto-oncogene 1, non-receptor tyrosine kinase): score 0.31; CTD; 1 papers
- TRPS1 (transcriptional repressor GATA binding 1): score 0.31; CTD; 1 papers
- ANK1 (ankyrin 1): score 0.30; CTD; 1 papers
- BMPR1B (bone morphogenetic protein receptor type 1B): score 0.30; CTD; 1 papers
- CBFB (core-binding factor subunit beta): score 0.30; CTD; 1 papers
- CHRNG (cholinergic receptor nicotinic gamma subunit): score 0.30; CTD; 1 papers
- CHUK (component of inhibitor of nuclear factor kappa B kinase complex): score 0.30; CTD; 1 papers
- DLX5 (distal-less homeobox 5): score 0.30; CTD; 1 papers
- SLC26A2 (solute carrier family 26 member 2): score 0.30; CTD; 1 papers
- GLB1 (galactosidase beta 1): score 0.30; CTD; 1 papers
- HOXD11 (homeobox D11): score 0.30; CTD; 1 papers
- IGF2 (insulin like growth factor 2): score 0.30; CTD; 1 papers
- NPPC (natriuretic peptide C): score 0.30; CTD; 1 papers
- PCSK5 (proprotein convertase subtilisin/kexin type 5): score 0.30; CTD; 1 papers
- RPS6KA3 (ribosomal protein S6 kinase A3): score 0.30; CTD; 1 papers
- SLC34A1 (solute carrier family 34 member 1): score 0.30; CTD; 1 papers
- TGFB2 (transforming growth factor beta 2): score 0.30; CTD; 1 papers
- ZIC3 (Zic family zinc finger 3): score 0.30; CTD; 1 papers
- ITGB1BP1 (integrin subunit beta 1 binding protein 1): score 0.30; CTD; 1 papers
- KIF3A (kinesin family member 3A): score 0.30; CTD; 1 papers
- NIPBL (NIPBL cohesin loading factor): score 0.30; CTD; 1 papers
- AFF4 (ALF transcription elongation factor 4): score 0.30; CTD; 1 papers
- NANS (N-acetylneuraminate synthase): score 0.30; CTD; 1 papers
- TMCO1 (transmembrane and coiled-coil domains 1): score 0.30; CTD; 1 papers
- IFT80 (intraflagellar transport 80): score 0.30; CTD; 1 papers
- SH3PXD2B (SH3 and PX domains 2B): score 0.30; CTD; 1 papers
- MIR17HG (miR-17-92a-1 cluster host gene): score 0.30; CTD; 1 papers

Disease: Bone Diseases, Developmental
UMLS: C0005941
